# actin filament severing

Organism: Rattus norvegicus
Source: Gene Ontology annotations
Aspect: biological process
Evidence codes: IBA biological aspect of ancestor; IEA electronic annotation; ISO sequence orthology; ISS sequence or structural similarity

The process in which an actin filament is broken down into smaller filaments.

Genes annotated directly (5):
- Fmnl1 (formin-like 1): involved in, IEA; ISO
- Gsn (gelsolin): involved in, ISS; IBA; ISO
- Scin (scinderin): involved in, IBA; ISO
- Srgap2 (SLIT-ROBO Rho GTPase activating protein 2): involved in, ISS; ISO
- Vil1 (villin 1): involved in, ISO

Genes annotated directly: involved in, IBA (8):
Cfl2, Flii, Svil, Avil, Dstn, Capg, Cfl1, Vill

Shown not to apply (1):
- Dbnl (drebrin-like): acts upstream of or within, ISO

Further genes annotated to more specific terms (2):
Gmfb, Gmfg

Identifier: GO:0051014
Synonyms: F-actin severing
Parent terms: is a actin filament-based process
Child terms with annotated genes: actin filament debranching (2)
